PMC2818318__F4
Homo sapiens, Harmonizome dataset PFOCR Pathway Figure Associations 2023

Regulation of Cell Cycle and RNA Transcription Genes Identified by Microarray Analysis of PC-3 Human Prostate Cancer Cells Treated with Luteolin (Pathway Figure Optical Character Recognition, )

Study: PMC2818318
Link: https://pfocr.wikipathways.org/figures/PMC2818318__F4.html
Set type: pathway

Genes (27):
- ABL1 (ABL proto-oncogene 1, non-receptor tyrosine kinase)
- CCNA1 (cyclin A1)
- CCNA2 (cyclin A2)
- CCNB1 (cyclin B1)
- CCNB2 (cyclin B2)
- CCNB3 (cyclin B3)
- CCND2 (cyclin D2)
- CCND3 (cyclin D3)
- CCNE1 (cyclin E1)
- CCNE2 (cyclin E2)
- CCNH (cyclin H)
- CDC25C (cell division cycle 25C)
- CDC6 (cell division cycle 6)
- CDC7 (cell division cycle 7)
- CDK2 (cyclin dependent kinase 2)
- CDK4 (cyclin dependent kinase 4)
- CDK6 (cyclin dependent kinase 6)
- CDKN1B (cyclin dependent kinase inhibitor 1B)
- CDKN2A (cyclin dependent kinase inhibitor 2A)
- GSK3B (glycogen synthase kinase 3 beta)
- PCNA (proliferating cell nuclear antigen)
- PLK1 (polo like kinase 1)
- RB1 (RB transcriptional corepressor 1)
- RBL1 (RB transcriptional corepressor like 1)
- SKP2 (S-phase kinase associated protein 2)
- TFDP1 (transcription factor Dp-1)
- WEE1 (WEE1 G2 checkpoint kinase)
